Gene list: 12384544-Table1
Species: Homo sapiens
Database: Harmonizome dataset GeneSigDB Published Gene Signatures
Study: PMID:12384544
Link: http://genesigdb.org/genesigdb/signaturedetail.jsp?signatureId=12384544-Table1
Set type: PubMedID
Association: gene-PubMedID associations by PubMedID of publication reporting gene signature
Measurement: association by data aggregation

Genes (25):
ANG, ASPA, BTN3A2, CA9, CP, EGFR, ENPP2, ESM1, FOLR1, GAL3ST1, GSTA2, HSF4, INHBB, LGALS2, MMP1, P4HA1, PLD1, PLIN2, PRUNE2, PTHLH, SHMT1, SMPDL3A, TGFA, TYMS, VEGFA
